Gene set: HUG1N STOMACH TenPx22
Species: Homo sapiens
Database: Enrichr library CCLE Proteomics 2020
Set type: proteins with high abundance in a cell line or tissue by mass spectrometry
Resource: https://portals.broadinstitute.org/ccle

Genes (704):
ABCC10 ABCF3 ABHD16A ABT1 ACO1 ACP3 ACSM3 ACSS1 ACSS2 ACTR3B ACY1 ADAM28 ADAP1 ADCY10 ADD1 ADD3 ADH1C ADRA2A AFF1 AGR3 AIMP2 AKAP9 AKR1A1 AKR1C4 AKR7A2
AKR7A3 ALDOA ALDOC ALKBH2 ALPG AMACR AMMECR1 ANKEF1 ANKMY2 ANKRD13B ANKRD46 ANKS1B ANKZF1 ANXA10 ANXA11 ANXA4 AOC1 APAF1 APIP APOOL APPL2 ARF3 ARF4 ARF5 ARFGAP2
ARFGEF1 ARFGEF3 ARFIP1 ARHGAP1 ARHGAP8 ARHGEF10 ARHGEF16 ARHGEF5 ARL13B ARMC1 ARMC5 ARMH3 ARPC3 ASL ATE1 ATG101 ATG13 ATP1B1 ATP2A3 ATP6V1C2 ATP7A ATRN ATXN7L3B AVL9 B3GNT2
B4GALT7 BCAT1 BCL2L14 BCL2L15 BKGD BNIP3 BNIP3L BRD10 BROX BRPF3 BSDC1 BZW2 C1GALT1 C1GALT1C1 C1orf210 C2orf72 C6orf47 C8orf76 CA13 CA9 CABLES1 CACNA2D1 CADPS CAMKMT CANT1
CAPN15 CAPN5 CAPRIN1 CAPZA2 CARD6 CARMIL1 CASP10 CASZ1 CCDC126 CCDC186 CCDC60 CCNL1 CCP110 CD2AP CDC42EP5 CDKN1B CENPM CEP63 CFB CHEK2 CHMP2A CHMP3 CHMP6 CHST2 CIAO3
CIB1 CLDN18 CLDN3 CLIC1 CLIC6 CMBL CMPK1 CNDP2 CNTLN CNTRL COA5 COCH COG3 COG5 COG7 COG8 COMMD7 COMMD9 COPA COPB1 COPB2 COPE COPG1 COPZ1 CORO1B
COXFA4L2 CPLANE1 CPNE1 CRB3 CREB3L1 CREB3L2 CRIPT CRYBG3 CST3 CTSE CUEDC2 CUL3 CUL5 CUTA CYP51A1 CYTH2 DAP DARS1 DBR1 DCUN1D1 DCUN1D2 DDX43 DDX59 DENND4A DGAT1
DGKZ DHFR DHRS7B DIPK1A DIPK2A DLGAP4 DMBT1 DMGDH DNAJB12 DNPH1 DOP1B DPH1 DPY19L4 DPYSL2 DYNC2I1 EEF1AKMT1 EEF1B2 EEF1E1 EEF2K EEPD1 EFCAB5 EFNA1 EHF EIF2A EIF2AK3
ELF3 ENOSF1 ENPP4 ENTPD2 ENTPD5 EPB41L2 EPHB4 EPHX2 EPN1 EPS8L1 ERBB3 ERGIC1 ERN2 ESCO1 ESRRB ETFRF1 ETNK1 EVI5 EXOC4 EXTL2 FA2H FAAH FABP2 FAM133B FAM221A
FAM3A FAM3B FAM3D FANCA FANCE FAR2 FAS FBP1 FBXL15 FBXL18 FBXO3 FCGBP FCSK FDFT1 FER1L6 FGFR2 FHIP2B FNTB FOS FOXP4 FPGT FRK FUCA1 FUCA2 GALE
GALNT7 GATA6 GBF1 GCA GCAT GCC2 GCN1 GCNT3 GFPT1 GFUS GGACT GIPC2 GK5 GLT8D1 GLTP GMDS GMPPA GOLGA3 GOLGB1 GOLM1 GOLPH3L GPC3 GPD1 GPR158 GSDMB
GSTA2 GSTA5 GSTT1 H1-1 HAUS4 HCK HEATR5B HEXD HGD HID1 HIF1A HIP1R HLA-E HMGCS2 HNMT HOOK2 HPGD HRAS HSD17B11 HSD17B2 HSP90AB1 HTRA1 ICA1 IDE IFNAR2
IFT54 IFT74 IGBP1 IGLL5 ILRUN IMMP1L IMPACT INAVA IPO8 IQGAP2 IRF2 IRF3 IRF8 ITM2C JTB KALRN KAT14 KATNB1 KCTD14 KDELR1 KDM3A KIAA1614 KICS2 KIF13B KIF16B
KIF21A KIF26A KIFBP KLC4 KLHDC10 KLHL7 KRAS KYAT3 LANCL2 LARGE1 LAT LCOR LGALS4 LHPP LIPT1 LMTK2 LPAR1 LPCAT3 LPIN2 LRBA LRG1 LRIG3 LRP4 LRP5 LRP6
LRRC1 LRRK2 LSM14B LTA4H LYN LYZ LZTFL1 MADD MAGED1 MANSC1 MAP2K3 MAP3K21 MAP3K3 MAPK12 MAPK13 MAPK3 MAPK9 MARCKSL1 MCF2L MCTP1 MCU MDK MECOM MEGF8 METTL15
METTL18 METTL21A METTL5 MFSD6 MGAT1 MGAT5 MGLL MIA2 MIB1 MICALL2 MICU1 MICU2 MINK1 MKRN1 MLEC MLX MOCS2 MON1A MPLKIP MROH1 MTCH2 MTMR10 MTRES1 MTUS1 MUC1
MUC13 MUC5AC MUC5B MVK MYNN MYO10 NAT10 NDST2 NGEF NHLRC2 NLRP2 NMD3 NMRK1 NOSTRIN NPDC1 NPNT NRAS NRBF2 NT5C2 NT5DC1 NUB1 NUDT16 NUDT2 OARD1 OMA1
OSBP OSBPL2 OTULINL PACSIN2 PALM3 PANX1 PARD6B PBX2 PDCD10 PDCD4 PDE2A PDE4DIP PDK1 PDXDC1 PDZD8 PEX11A PEX3 PFKFB4 PGAP1 PGK1 PGK2 PGM1 PGM3 PHACTR2 PHC3
PHF1 PHOX2B PI4K2B PICK1 PIK3C2B PIK3CB PITHD1 PKP2 PLEKHA1 PLSCR3 PLXNA4 PMM2 PNPLA2 POF1B PPCS PPIA PPM1L PPP1R11 PPP1R16A PPP1R1B PPP2CB PRDM16 PRG2 PRKAA1 PRKAB1
PRKAG1 PRKAG2 PRKCI PROM1 PRR12 PRR15 PRR15L PRSS56 PRXL2B PSAPL1 PSMG3 PSMG4 PTDSS1 PTK6 PTOV1 PTPN11 PTPN2 PTPN3 PTPRD PUS7L QSOX1 RAB15 RAB19 RAB1A RAB1B
RAB35 RAB43 RAB5B RABEP2 RALGAPA2 RALGAPB RARS1 RASAL1 RCOR2 RDH14 REEP1 REEP4 REPIN1 RFLNA RGL2 RGN RHOA RHOC RIOK3 RIPK1 RIT1 RNF10 RNF128 RNF139 RNF150
RNF214 RNF223 ROCK1 ROCK2 ROR1 RPF1 RPS20 RPS6KA1 RRBP1 RUFY1 SAR1A SAR1B SBDS SCD SCIN SCYL1 SEC13 SEC23B SEC23IP SEC24C SEC24D SEC62 SEL1L3 SELENOH SELENOO
SEMA3B SEMA4D SEMA4G SEPHS2 SERINC5 SERPINB1 SERPINB6 SFT2D3 SGSM3 SH2B1 SH3BGRL2 SHC4 SHMT1 SIDT2 SLC11A2 SLC12A8 SLC2A10 SLC35B2 SLC35C1 SLC35H1 SLC38A10 SLC3A1 SLC44A4 SLC6A8 SLC7A1
SMIM19 SNAP23 SPAG1 SPCS1 SPG21 SPTBN1 SRC SRCIN1 SRGN SRPK1 SRPK2 SSR3 STARD10 STAT6 STK16 STK17B STK25 STK26 STK38 STK38L STK39 STXBP6 SULT1C2 SYPL1 SYTL1
SYTL5 TAOK2 TAPBPL TBC1D17 TBC1D30 TBC1D32 TBC1D8B TBCC TBXAS1 TCEA3 TCF25 TCP11L2 TFG THADA TJAP1 TM9SF3 TMC5 TMCO4 TMEM102 TMEM167B TMEM168 TMEM248 TMEM263 TMEM51 TMEM59
TMEM63A TMEM63B TMEM68 TMEM87B TMPRSS2 TMT1A TNFRSF19 TNFRSF21 TNFSF15 TNK1 TNNI3K TOP1MT TPPP TRAF6 TRAF7 TRIM24 TRIM28 TRIM44 TRIQK TRPC4 TRPC6 TSPAN13 TSPAN31 TSPAN8 TSR3
TTC12 TTC39B TUT1 UBA5 UBE3B UBE4A UBR2 UBR3 UFL1 UFM1 UGT1A10 UGT1A3 UMPS UNC119B UNC93B1 UPK3B USP28 USP4 USP40 USP54 VAV2 VILL VPS51 VPS52 VRK3
VSIG1 XPNPEP1 XRN1 YIPF1 YIPF3 YIPF4 YKT6 YWHAZ ZBTB14 ZBTB3 ZBTB32 ZDHHC2 ZFP1 ZFPM1 ZKSCAN1 ZMIZ2 ZNF227 ZNF275 ZNF407 ZNF408 ZNF552 ZNF562 ZNF587 ZNF622 ZNF706
ZNF845 ZNF888 ZW10 ZWILCH
